establishment of spindle localization
Homo sapiens, Gene Ontology annotations

The directed movement of the spindle to a specific location in the cell.

Identifier: GO:0051293
Synonyms: establishment of spindle localisation; spindle positioning
Parent terms: is a microtubule cytoskeleton organization; is a establishment of localization in cell; is a spindle localization; is a establishment of organelle localization
Child terms with annotated genes: establishment of mitotic spindle localization (37); establishment of spindle orientation (41); establishment of meiotic spindle localization (7)
Aspect: biological process
Evidence codes: IEA electronic annotation; IMP mutant phenotype; ISS sequence or structural similarity; NAS non-traceable author statement

Genes annotated directly (10):
- PADI6 (peptidyl arginine deiminase 6): involved in, NAS PMID:27525657
- TLE6 (TLE family member 6, subcortical maternal complex member): involved in, NAS PMID:27525657; ISS
- ZBED3 (zinc finger BED-type containing 3): involved in, ISS; IEA
- OOEP (oocyte expressed protein): involved in, NAS PMID:27525657; ISS
- NLRP2 (NLR family pyrin domain containing 2): involved in, NAS PMID:27525657
- KHDC3L (KH domain containing 3 like, subcortical maternal complex member): involved in, NAS PMID:27525657
- NLRP7 (NLR family pyrin domain containing 7): involved in, NAS PMID:27525657
- CFL1 (cofilin 1): involved in, ISS; IEA
- NLRP5 (NLR family pyrin domain containing 5): involved in, NAS PMID:27525657; ISS
- DYNC1H1 (dynein cytoplasmic 1 heavy chain 1): involved in, IMP PMID:23027904

Complexes and other annotated entities (1):
- Subcortical maternal complex: involved in, NAS PMID:27525657

Further genes annotated to more specific terms (48):
- ANKFN1 (ankyrin repeat and fibronectin type III domain containing 1)
- ARHGEF2 (Rho/Rac guanine nucleotide exchange factor 2)
- BCCIP (BRCA2 and CDKN1A interacting protein)
- CCDC66 (coiled-coil domain containing 66)
- CDK5RAP2 (CDK5 regulatory subunit associated protein 2)
- CENPA (centromere protein A)
- CLASP1 (cytoplasmic linker associated protein 1)
- CLASP2 (cytoplasmic linker associated protein 2)
- DCTN1 (dynactin subunit 1)
- DYNLT1 (dynein light chain Tctex-type 1)
- ENKD1 (enkurin domain containing 1)
- ESPL1 (extra spindle pole bodies like 1, separase)
- FMN2 (formin 2)
- GJA1 (gap junction protein alpha 1)
- GNAI1 (G protein subunit alpha i1)
- GPSM1 (G protein signaling modulator 1)
- GPSM2 (G protein signaling modulator 2)
- HDAC3 (histone deacetylase 3)
- HTT (huntingtin)
- INPPL1 (inositol polyphosphate phosphatase like 1)
- INSC (INSC spindle orientation adaptor protein)
- ITGB1 (integrin subunit beta 1)
- KAT5 (lysine acetyltransferase 5)
- KIF25 (kinesin family member 25)
- KPNB1 (karyopherin subunit beta 1)
- LLGL1 (LLGL scribble cell polarity complex component 1)
- LLGL2 (LLGL scribble cell polarity complex component 2)
- MAP4 (microtubule associated protein 4)
- MAPRE1 (microtubule associated protein RP/EB family member 1)
- MISP (mitotic spindle positioning)
- MOS (MOS proto-oncogene, serine/threonine kinase)
- NDC80 (NDC80 kinetochore complex component)
- NDE1 (nudE neurodevelopment protein 1)
- NDEL1 (nudE neurodevelopment protein 1 like 1)
- NSFL1C (NSFL1 cofactor)
- NUMA1 (nuclear mitotic apparatus protein 1)
- NUSAP1 (nucleolar and spindle associated protein 1)
- PAFAH1B1 (platelet activating factor acetylhydrolase 1b regulatory subunit 1)
- PKHD1 (PKHD1 ciliary IPT domain containing fibrocystin/polyductin)
- SAPCD2 (suppressor APC domain containing 2)
- SKA1 (spindle and kinetochore associated complex subunit 1)
- SKA2 (spindle and kinetochore associated complex subunit 2)
- SKA3 (spindle and kinetochore associated complex subunit 3)
- SPDL1 (spindle apparatus coiled-coil protein 1)
- SPIRE1 (spire type actin nucleation factor 1)
- SPIRE2 (spire type actin nucleation factor 2)
- UBXN2B (UBX domain protein 2B)
- ZW10 (zw10 kinetochore protein)
